cytosolic tRNA wobble base thiouridylase complex
Bos taurus, Gene Ontology annotations

A complex of two proteins involved in the thiolation of uridine 34 (U34) of tRNAs decoding two-family box triplets.

Identifier: GO:0002144
Parent terms: is a intracellular protein-containing complex; is a sulfurtransferase complex
Aspect: cellular component
Evidence codes: IBA biological aspect of ancestor

Genes annotated directly (2):
- CTU1 (cytosolic thiouridylase subunit 1): part of, IBA
- CTU1B (cytosolic thiouridylase subunit 1B): part of, IBA
